Organism: Homo sapiens
Source: Human Reference Atlas ASCT+B tables
Organ: allen brain
References: https://doi.org/10.64898/2025.12.15.694499

Gene markers (3):
- AL138701.2
- AL139379.1
- AL353604.1

Cell type: STRd D2 Striosome MSN, allen brain
Located in: dorsal striatum
